# gallbladder adenocarcinoma

Organism: Homo sapiens
Source: Rat Genome Database disease ontology annotations
Evidence codes: IAGP association of genotype and phenotype; IDA direct assay; IEP expression pattern

A gallbladder carcinoma that derives from epithelial cells of glandular origin.

Genes annotated directly (4):
- ACE (angiotensin I converting enzyme): IAGP PMID:20438364
- CDK1 (cyclin dependent kinase 1): IEP PMID:15017593
- DDR2 (discoidin domain receptor tyrosine kinase 2): disease progression, IDA PMID:29043607
- IFITM1 (interferon induced transmembrane protein 1): disease progression, IDA PMID:29043607

Identifier: DOID:3500
Synonyms: adenocarcinoma of the gallbladder
Parent terms: is a adenocarcinoma; is a gallbladder carcinoma
